factor1
Homo sapiens, Harmonizome dataset GeneRIF Biological Term Annotations

Set type: biological term
Association: gene-biological term associations from literature-supported statements describing functions of genes
Measurement: association by literature curation

Genes (174):
SRC CCR5 MIR223 NR0B1 TIMP2 IGFBP4 GH1 WIF1 APEX1 HGFAC STAT3 THRB PLCB3 CXCR4 FLT1 CASP8 ZFP36L1 HNF1B KTN1 PGF PIK3CA AKT1 ARRB1 DPP4 EGR1
TRERF1 NFATC3 ESR1 ITGB6 CYP11B2 HNF1A HPR APOA1 NPTX1 IGF1R MME TEAD1 PEX2 MAPK3 TPM1 ITGAM APOL1 HIF1AN NEDD4 RUNX1 PLCG1 TFAP2A FAF1 EPAS1 GPI
AIF1 H19 CD34 MTOR ADIPOQ GHR SLC16A7 PRKCD MIR21 TLR4 EEF1A1 SFTPD GNRHR KITLG MMP9 SDC1 IGFBP3 CTNND1 INS PTH1R VGLL4 IL15 PRKCE BDNF PLAU
CDH3 MIR675 CFTR POMC EGLN1 MRTFA HAMP APAF1 MUC5AC PRL MTF1 HSPA1A CYTH2 IRF8 MDM2 EDF1 XAF1 FOXO3 CCND1 ERBB2 SERPINE1 KDR TCF7 IL12A SLC11A2
NR5A1 KRAS MCL1 EGFR CYP11A1 PML CLU SFTPB VHL NKX2-1 STAR PTGER4 EP300 ANGPT2 AURKA HGF IRF1 HIF1A HSF1 NHERF1 VCAM1 CXCL12 ANXA3 SHH SLC16A4
TNF CXCL10 ERCC6 GRK2 MIR7-1 CYP11B1 NAPSA POU2F1 MSTN AIP TGFB1 SNCB NRF1 MYC EPO DDX3X JAK2 SFRP2 HCFC1 BMI1 CDH5 MAP2K1 MAPK14 TP53 KCNH2
SLC40A1 IL27 CD14 USF1 COL6A3 AFP SLC16A1 CYP19A1 MET ARF1 EGF VEGFA STAT1 SFRP4 PAWR ITGAV NTRK2 FGFR1 CASP3 MC1R CSF1 FGF1 IFNG IGF1
